Organism: Homo sapiens
Source: Harmonizome dataset CTD Gene-Disease Associations
Set type: disease
Association: gene-disease associations by manual literature curation
Measurement: association by literature curation

Genes (24):
- FERMT3 (FERM domain containing kindlin 3)
- PLA2G4A (phospholipase A2 group IVA)
- TBXA2R (thromboxane A2 receptor)
- TNF (tumor necrosis factor)
- IL6 (interleukin 6)
- CASP3 (caspase 3)
- MAPK3 (mitogen-activated protein kinase 3)
- MAPK1 (mitogen-activated protein kinase 1)
- FAS (Fas cell surface death receptor)
- AGT (angiotensinogen)
- EGFR (epidermal growth factor receptor)
- KIF3A (kinesin family member 3A)
- FOS (Fos proto-oncogene, AP-1 transcription factor subunit)
- THBS1 (thrombospondin 1)
- CDKN1B (cyclin dependent kinase inhibitor 1B)
- ACKR3 (atypical chemokine receptor 3)
- VEGFA (vascular endothelial growth factor A)
- BCL2 (BCL2 apoptosis regulator)
- IL1A (interleukin 1 alpha)
- TNNI3 (troponin I3, cardiac type)
- PTGS2 (prostaglandin-endoperoxide synthase 2)
- EDN1 (endothelin 1)
- CDKN1A (cyclin dependent kinase inhibitor 1A)
- NOS3 (nitric oxide synthase 3)

Gene list: Blood Platelet Disorders
Link: http://ctdbase.org/detail.go?type=disease&acc=MESH:D001791
